TBL2
Homo sapiens, miEAA, NPInter mature

microRNAs (9):
hsa-miR-1-3p, hsa-miR-29b-2-5p, hsa-miR-218-1-3p, hsa-miR-576-3p, hsa-miR-613, hsa-miR-182-3p, hsa-miR-4297, hsa-miR-330-3p, hsa-miR-206
